# ZNF721 human tf ARCHS4 coexpression

Organism: Homo sapiens
Source: Enrichr library ARCHS4 TFs Coexp
Set type: genes whose expression correlates most with the named gene across public RNA-seq samples
Resource: http://amp.pharm.mssm.edu/archs4

Genes (299):
AASDHPPT, AASS, ABRAXAS1, AC019181.3, ADAM28, ADAMTS7P4, AEBP2, AGGF1P8, AGPAT5, AK3P5, ANKRD10, ANKRD12, ANKRD18CP, ANKRD39, ARB2A, ARF4, ARHGAP24, ARID4B, ARL17B, ATG12, ATP6V1C1, BCAS2, BCAT1, BTF3L4, C11orf58,
C9orf72, CALM2, CATSPERE, CBR4, CBX5, CCDC138, CCDC150, CCDC66, CCDC90B, CCNC, CCND2, CDC37L1, CDC7, CDK8, CEBPZ, CENPQ, CHEK1, CIBAR1, COA1, COPS8, CRIPTO, CRIPTO3, CROCCP2, CTB-2L9.1, CTC-359D24.3,
CXADR, CYCS, DAOA, DCAF16, DCLRE1C, DCP2, DCUN1D4, DDX3Y, DMAC2L, DNTTIP2, DPPA4, DTL, DZIP3, EEF1E1, EFCAB10, EIF1B, EIF4E, EIF4EP2, ELOVL4, ETFRF1, ETNK1, FAM86JP, FANCL, FBXO22, FERRY3,
FKBP3, FOXG1, FOXN2, GABRB3, GEMIN2, GLRX3, GOLT1B, GPR22, HAT1, HAUS1, HAUS6, HDAC2, HELLS, HELQ, HNRNPH1, HSF2, IDH1, IGLV8-61, INO80D, KLHL7, KRT8P31, KRT8P33, L1TD1, LCMT1, LDHAL6CP,
LDHB, LIX1, LRRC40, MAP2K4P1, MAPK1IP1L, METAP2, MKLN1, MMS22L, MOAP1, MOB4, MORF4L1, MPPED2, MRPL42, MRPS18C, MRPS6P2, MSH2, N4BP2, N4BP2L2, NAE1, NANOG, NDUFA5, NDUFA9P1, NFIA, NLGN4X, NLGN4Y,
NR6A1, NSUN6, NUP155, NUP54, ODR4, OMA1, OMD, OR51B6, ORC3, OSGEPL1, PABIR2, PABPC5, PAFAH1B2, PAPOLG, PES1P2, PEX1, PGAM1P5, PGAP1, PHIP, PHLPP1, PHYHIPL, PJA2, PLPPR1, POLR3G, POM121L4P,
PPAT, PPIL4, PPIP5K2, PPP1R9A, PPP2R3C, PRAMENP, PRDM14, PREPL, PSAT1, PSIP1, PSMD12, PTGR2, PUS7L, R3HCC1L, RAB18, RAB5CP1, RANBP17, RAP2C, RCHY1, RGS7, RIC3, RIMKLB, RNF223, RO60, RP1-138B7.4,
RP11-1017G21.3, RP11-162G10.1, RP11-296E7.1, RP11-390M11.1, RP11-598P20.3, RP11-638L3.4, RP11-802O23.4, RP3-391O22.1, RP5-1073F15.1, RPL17P40, RPL17P41, RRP15, RSF1, RSL1D1, SALL4, SALL4P7, SAR1A, SECISBP2, SEPTIN14P2, SET, SINHCAF, SKIL, SKP1, SLC30A7, SLC38A1,
SLC39A10, SMARCAD1, SMC3, SMCO3, SMN1, SMN2, SNRPA1, SNRPE, SNRPN, SNX29P1, SOX11, SRP54, SRP9, SRSF10, SRSF12, SRSF3, SRSF6, SRSF7, SSB, ST6GALNAC3, ST8SIA1, SUMO1, SUPT20H, SUZ12P1, TAF1B,
TAF9, TAF9B, TCEAL8, TERF1, TGDS, TIA1, TMEM184C, TMEM213, TMEM68, TMX1, TRIAP1, TRIQK, TSN, TSPYL1, TXLNG, TXNDC16, UBE2D3, UBE2V2, UFM1, UFSP2, USP44, VASH2, VBP1, VSIG10, VWA5B1,
WDR12, WDR75, WNK3, WRN, XPO1, XRRA1, YOD1, YWHAZP4, ZBTB25, ZCCHC10, ZFP1, ZFP42, ZNF121, ZNF138, ZNF141, ZNF146, ZNF197, ZNF239, ZNF253, ZNF254, ZNF286A, ZNF37BP, ZNF382, ZNF429, ZNF43,
ZNF451, ZNF479, ZNF501, ZNF518B, ZNF544, ZNF605, ZNF626, ZNF649, ZNF675, ZNF680, ZNF708, ZNF714, ZNF730, ZNF738, ZNF770, ZNF813, ZNF814, ZNF826P, ZNF830, ZNF85, ZNF860, ZNF92, ZNF93, ZRANB2
